# RORB (RAR related orphan receptor B)

Organism: Homo sapiens
Source: ChEA3 tissue library, breast
Content: genes co-expressed with the factor in samples of this tissue

Co-expressed genes (300):
RP11-98J23.1 RP11-114M1.3 GPR26 RP11-745H7.1 SLC5A8 GUCY1A2 CHRNA9 NRBF2P1 OR13G1 OR14A2 HOGA1 POGLUT2P1 TAS2R38 MEI4 SLC4A7 RP11-566K19.12 RP11-386I23.1 SPIB CDC14A ENO1P3 FAM74A4 RP11-124L9.2 ZNF345 SANBR KIN
TSGA13 PNLIPP1 CICP27 RP11-399F4.1 TPTE2P6 BCL2L15 HEPACAM2 CNDP1 PRDM9 RP11-568K15.1 RP11-124L9.1 NAIP CR769776.3 ZNF157 OPTC SLC22A14 AMD1P4 RPS12P24 TRMT9B SLC68A1 PDE6A ZNF320 KCNB2 MTCO1P46 ANKS4B
ZNF774 ZNF844 MROH2A MYCBPAP CLBA1 RP11-347C12.3 CYP4F12 PRND APOC1P1 TBX6 MDH1B CTD-3105H18.14 WNT9B TLCD2 PRSS27 PAPLN OR7E29P CDH15 RP11-495P10.10 TEKT5 ABCD1P3 LRRC19 CORIN RP11-2A1.1 LYPLA2P3
LRRC27 MAP2K6 TRMT10B MTCO1P25 AC092718.1 ZFR2 ITGAM RP11-794C22.2 HMGN2P46 TMPRSS11B CICP9 RAD51D ALG1L10P ELOCP33 DDX50P1 RPP14 PRAMEF12 GABPB2 AGBL1 AC010412.1 AC022405.1 CSDC2 FAM3B LRRD1 EEF1GP3
DUX4L18 ANKUB1 EPS15P1 FAM166AP6 INSL3 SEPTIN14P19 FER1L6 KCNN1 ATP1B4 MTND3P2 KCNH3 ZNF556 OR4R2P RP5-905H7.10 CTD-2108O9.4 CUX2P1 CTD-2342I9.1 CTB-23I7.3 ZNF674 RP11-402L1.12 CCDC127 NBPF7P OR2L9P AC096582.8 IGLV3-2
RP11-510P12.1 PHB1P20 HSH2D RP11-70K10.2 RP5-859I17.3 AC062022.1 RPL12P14 NDUFB4P9 BMP10 OR2J1 RP6-166C19.22 CTAGE16P RP11-156F23.2 OR1E2 CICP20 SLC20A1P2 IGLVV-66 SIGLEC31P FABP5P6 RP11-222O23.1 ZNF528 FXYD6P3 SLC20A1P3 TRPC6P1 RP1-249C1.1
OR4R1P RP11-758M4.3 RP11-185H22.1 ZNF402P ADAD1P2 AC114755.3 DZANK1 SLC17A6 AC004129.7 LDHAP1 GS1-541M1.2 UGT1A11P UBTFL7 OR5K4 CLDN34 CDC50CP ZNF99 RP5-1046G13.2 CHST13 CYCSP23 AC011998.2 CICP1 BTF3P15 OR6K5P GMCL2
AC073135.8 CICP6 SLC5A10 IGKV1OR2-11 IGKV1OR2-9 RP11-307N16.7 RP1-172N19.1 SULT1C4 RPSAP67 ANKK1 RP11-155N3.4 ABI3 PRAMEF35P DCDC2B RP1-321E8.4 RP13-77O11.11 TIMM9P3 SF3A3P2 RP6-149D17.1 SLC7A13 PHB1P7 RP11-513D4.1 RP11-592H6.3 RP11-505K1.1 FAM90A16
TMCC1P1 SLC51A RP11-81M19.3 ODF4 AMHR2 RP4-555N2.4 TMEM130 AC009238.6 CTD-2351A8.1 IGLVIV-66-1 MRPS16P1 OR7E99P RP11-790J24.2 MAST1 MGAT4A PCDHA9 LCE1B SLC9B1P4 SRGNP1 RP1-263J7.2 OR4T1P AC018442.1 RP11-583F24.7 RP11-989E6.13 IMP3P2
KIRREL2 ELMOD3 AC006390.4 WBP2P1 RP3-344J20.3 RP11-313C15.2 SLC9B1P3 RP11-1264N5.1 RPL35AP32 RP11-529A4.7 RP11-265D19.8 B3GALNT1P1 SLC36A2 NLRP14 CTB-159G17.3 MTHFD2P5 MORC4 CDRT15P2 BCL2L12P1 RP11-403I13.10 SLC25A34 OR5C1 ADH5P2 RP11-231E6.3 CTD-2022H16.1
EXD3 ZNF280D NTRK3 MEFV RPL12P31 SCG5 RP11-766F14.2 SSX8P KRT90P NOL4 YPEL1 RP11-674E16.1 RPL7P49 NKAP RP11-553E24.1 ZIK1P1 LILRA2 RP11-12A20.7 RP11-528A4.3 LYPD6B IL12RB1 IL25 CLHC1 SRPK2P1 OR4D10
GOLGA6L6 KRTAP5-11 ZNF599 OR7D2 UBE2Q2P2 RP11-704M14.2 ATXN3L AC005178.1 TRIM51EP CROCCP3 RPL23AP52 RP3-382I10.3 AC005730.2 HOXB13 RP11-776A13.2 GUSBP3 RP11-617J18.1 ST13P16 FAM227A OTUD6A RP11-325K19.3 SCN8A HES5 PDE1B SPDYE14
